Phenotype: Mandibulofacial dysostosis
Organism: Homo sapiens
Source: Human Phenotype Ontology gene annotations
A type of craniofacial dysostosis associated with abnormalities of the external ears, mirognathia, macrostomia, coloboma of the lower eyelid, and cleft palate. This is a bundled term that is left in the HPO now for convenience with legacy annotations but should not be used for new annotations.
Identifier: HP:0005321
Synonyms: Treacher Collins syndrome
Parent terms: is a Craniofacial dysostosis

Genes with this phenotype in their diseases (4):
- RPS26 (ribosomal protein S26): Diamond-Blackfan anemia 10 (OMIM:613309, occasional)
- POLR1C (RNA polymerase I and III subunit C): Treacher Collins syndrome 3 (OMIM:248390)
- EDNRA (endothelin receptor type A): mandibulofacial dysostosis with alopecia (OMIM:616367, 3/3)
- EFTUD2 (elongation factor Tu GTP binding domain containing 2): mandibulofacial dysostosis-microcephaly syndrome (OMIM:610536)
